# CDK11B IDG kinase ARCHS4 coexpression

Organism: Homo sapiens
Source: Enrichr library ARCHS4 IDG Coexp
Set type: genes whose expression correlates most with the named gene across public RNA-seq samples
Resource: http://amp.pharm.mssm.edu/archs4

Genes (299):
AKAP17A, RAPGEF1, NFKB2, CLASRP, EML3, PRR12, SH3GLB2, AP2A1, XPO6, TAP2, LMF2, MED25, ZDHHC18, SH3BP1, EHBP1L1, XAB2, EFHD2, RECQL4, KMT2B, FBRSL1, CTDSP1, TP53I13, VARS1, HNRNPAB, PRKACA,
TAF1C, CRTC2, SBF1, TSKS, CSK, ATAD3A, SBNO2, EMD, GIGYF1, ZNF335, INTS1, SART1, LMNTD2, KDM2A, SAP25, DHX34, ERF, TLE5, GAK, SUPT6H, GNB2, CIZ1, SLC2A4RG, DIAPH1, CARM1,
PDAP1, VASP, PLEKHM2, PRPF19, POM121, PKN1, CDK11A, RANGAP1, ZDHHC8, ENGASE, PRR14, ZMYND15, ARHGEF2, MAP2K2, KDM6B, FAM193B, CABIN1, PLCB2, TMEM63B, AKAP8L, ULK1, PPP6R1, NDOR1, UPF1, CTDNEP1,
HNRNPL, PITPNM1, TMC6, PGGHG, DCAF15, STAT6, HNRNPUL2-BSCL2, SZRD1, PCBP1, SORBS3, RP11-2C24.9, PTOV1, NBEAL2, ABHD17A, NADK, STK11, RHOT2, SYVN1, HDAC7, CCDC88B, PACS1, FBXW5, SEPTIN9, CHERP, SF3A2,
EIF4G1, WDTC1, BAG6, PELP1, ZBTB7B, CHD3, SRCAP, USP36, SF3A1, CPSF7, ZNF598, DDX54, E2F4, LMNB2, EDC4, SH3BP5L, CDC37, ZMIZ2, U2AF2, ARHGEF1, UBALD2, IMPDH1, PTPN23, CAMTA2, ZNF513,
FUS, LENG8, ARHGAP4, TRAPPC14, DOT1L, KLF13, POLR2A, USP19, RAVER1, MAP7D1, ZNF777, ZNF865, HNRNPM, UBTF, CLUH, SRRT, MBD3, RPS6KA4, ZNF316, RP11-274B21.2, ARAP1, ARHGEF18, TRIM28, KLHL17, RABL6,
PHF1, GRK6, TAOK2, PCNX3, PBX2, CTDP1, SDF4, ATXN2L, RPL28, GIT1, PES1, SNRNP70, RARA, ARHGDIA, SF1, PRKCSH, HDAC10, INCENP, FASTK, TCIRG1, CAPN15, RNF166, INPPL1, CARMIL2, STXBP2,
YBX1, GRK2, FLII, SUN2, MOGS, CPSF1, AKT1, PARP10, PNPLA6, CHMP4B, MAP3K11, ABCA7, NEURL4, SETD1A, ARFGAP1, RNPEPL1, BCL3, GLYR1, MKNK2, HNRNPUL1, DENND4B, DPP7, MLLT6, MYO9B, TEPSIN,
AP5Z1, FMNL1, SCRIB, PABPN1, PPP1R12C, STRN4, KDM5C, STK40, SCAF1, CCDC9, DNM2, ATP13A1, TELO2, CCAR2, MAPK8IP3, HNRNPUL2, PRRC2A, AXIN1, TESK1, BAZ2A, TAF15, SRRM2, HCFC1, HGS, TMEM259,
GATAD2A, GMIP, LRCH4, ACIN1, GNAI2, RAB35, MAZ, PRKD2, SUPT5H, DHX38, KLF16, CYTH1, ILF3, GGA3, AKT1S1, USF2, CSNK1D, EIF3G, HIRA, FZR1, LDB1, RNF44, BRD2, RP11-206L10.2, POLRMT,
NELFB, ZNF646, ANAPC2, NCOR2, SETD1B, CIC, TYK2, ANP32A, BOP1, ZYX, PRKCD, TGFB1, WASH2P, CSNK1G2, NACC1, RALY, RP11-848G14.5, C22orf46P, RAB5C, SYMPK, DUS1L, MAPKAPK2, DVL1, PTBP1, TRABD,
ATG2A, FBRS, ATP2A3, PPP1R18, ARHGAP45, DGKZ, MED15, SAFB, CNOT3, RNF40, TTC7A, REPIN1, CLCN7, DAZAP1, PPP1R9B, MINK1, INO80E, OGFR, TNFRSF14, ATXN7L3, ANKRD11, MTA1, PSMD3, KHSRP
